exonuclease activity (GO:0004527)
Caenorhabditis elegans, WormEnrichr library GO Molecular Function GeneRIF Predicted zscore

Set type: genes predicted for the term from their co-expression with genes already linked to it

Genes (200):
C08F8.3, czw-1, mex-5, mre-11, ythc-2, inx-22, Y53C12A.11, T22D1.5, K11H3.4, gfat-2, har-2, duo-3, him-17, ego-1, gla-3, dgtr-1, orc-1, klp-19, hrpk-2, pash-1, ima-1, T07C4.3, him-3, T21B10.4, rad-54.L,
sep-1, aptf-3, lotr-1, ced-3, cbd-1, hpo-40, F46B6.5, rnp-8, C14B1.7, npp-10, drp-1, Y43E12A.3, npp-9, deps-1, chs-1, hira-1, hop-1, duo-1, C16A11.3, W05F2.6, Y65A5A.2, F26G1.1, puf-3, usip-1, K09E3.7,
fbxa-206, rev-3, F41G3.6, ntl-2.2, zim-3, pid-5, R119.1, T12C9.7, pold-1, glh-2, cpb-3, W06B4.1, such-1, oops-1, egc-2, C50B6.3, hpr-17, rcor-1, Y57A10A.31, R07B7.2, samp-1, H04D03.2, him-6, xpf-1, plk-1,
F25G6.9, xnd-1, zif-1, cpg-4, clk-2, C16C8.12, asps-1, msh-6, heri-1, mct-5, tbc-2, K09D9.12, egg-3, H31G24.3, elli-1, T24D1.3, egg-2, wago-4, cgh-1, nop-1, B0205.9, tbcd-1, memi-1, nefr-1, rga-3,
C50E3.5, sumv-1, rtel-1, npp-14, npp-15, memi-3, chl-1, bath-15, K12D12.5, rpap-2, cpg-1, herd-1, R10H10.7, puf-8, kca-1, mip-2, mut-7, B0432.8, C27D9.1, set-24, T26A5.2, rmh-1, cey-2, F33G12.3, ifet-1,
cec-10, cdc-25.1, hrde-1, ima-2, ints-2, syp-5, glp-1, ani-2, sun-1, K11H3.8, ari-1.4, T23H2.3, F31F6.2, C30G12.6, memi-2, F54E12.2, nos-1, mex-1, sqv-5, klc-1, coh-4, lex-1, cas-2, F55A11.4, cey-3,
puf-11, W03C9.2, wago-1, snpc-4, plk-3, pgap-1, zwl-1, T21B10.3, mut-14, C17G10.1, ufd-3, gld-3, M01F1.8, K05C4.4, cye-1, mbtr-1, wdr-5.3, immt-2, F55A12.5, htp-3, nemp-1, wee-1.3, tim-1, rme-2, ints-7,
dna-2, F45F2.10, T05F1.2, prg-1, bath-2, spd-5, M116.5, ubxn-6, glh-3, msh-2, icp-1, mip-1, nse-4, T24D1.2, puf-5, smc-6, R06C7.2, F56C9.6, Y37H2A.12, bath-19, snpc-1.2, ztf-20, rpn-5, D1044.6, spd-2
